Organism: Homo sapiens
Source: Enrichr library IDG Drug Targets 2022
Set type: protein targets of a drug or compound
Resource: https://drugcentral.org/

Genes (38):
ACR, ADRA1A, ADRA1B, ADRA1D, ADRA2A, AOC1, CHRM2, CHRM4, CHRM5, DRD3, F10, GRIN1, GRIN2A, GRIN2B, GRIN2C, GRIN2D, GRIN3A, GRIN3B, HTR2A, HTR2C, KCNH2, MAOA, PLG, PRMT1, PRSS1,
PTP4A1, PTP4A2, PTP4A3, S100B, SAT1, SLC22A1, SLC22A2, SLC22A3, SLC47A1, SLC47A2, SLC6A2, SLC6A3, ST14

Gene set: Pentamidine
